Organism: Xenopus laevis
Source: Alliance of Genome Resources disease annotations
Evidence codes: IEA electronic annotation

Associated genes (2):
- ndufb8.L (NADH:ubiquinone oxidoreductase subunit B8 L homeolog): implicated via orthology, IEA based on NDUFB8 (Hsa)
- ndufb8.S (NADH:ubiquinone oxidoreductase subunit B8 S homeolog): implicated via orthology, IEA based on NDUFB8 (Hsa)

Disease: nuclear type mitochondrial complex I deficiency 32
A nuclear type mitochondrial complex I deficiency that has material basis in homozygous or compound heterozygous mutation in the NDUFB8 gene on chromosome 10q24.31.
Identifier: DOID:0112080
Synonyms: MC1DN32; NDUFB8-RELATED CONDITION
Parent terms: is a autosomal recessive disease; is a nuclear type mitochondrial complex I deficiency
